GO term: pericentric heterochromatin formation
Species: Bos taurus
Database: Gene Ontology annotations
Description: The compaction of chromatin located adjacent to the CENP-A rich centromere 'central core' and characterized by methylation of histone H3K9, into heterochromatin, resulting in the repression of transcription at pericentric DNA.
Identifier: GO:0031508
Synonyms: centromere chromatin silencing; centromeric heterochromatin biosynthesis; centromeric heterochromatin formation; centromeric silencing; chromatin silencing at centromere; heterochromatic silencing at centromere
Parent terms: is a constitutive heterochromatin formation
Aspect: biological process
Evidence codes: IBA biological aspect of ancestor; IEA electronic annotation; ISS sequence or structural similarity

Genes annotated directly (6):
- CENPV (centromere protein V): involved in, IBA
- G2E3 (G2/M-phase specific E3 ubiquitin protein ligase): involved in, IEA
- HELLS (helicase, lymphoid specific): involved in, IEA
- SIRT6 (sirtuin 6): involved in, IEA
- SUV39H1 (SUV39H1 histone lysine methyltransferase): involved in, IEA; ISS
- SUV39H2 (SUV39H2 histone lysine methyltransferase): involved in, ISS
